Organism: Schizosaccharomyces pombe
Source: Gene Ontology annotations
Aspect: molecular function
Evidence codes: IBA biological aspect of ancestor; IDA direct assay; IEA electronic annotation

Genes annotated directly (1):
- ceg1: enables, IDA (part of 7-methylguanosine mRNA capping) PMID:12455993; IDA PMID:7991582; IEA; IBA

GO term: mRNA guanylyltransferase activity
Catalysis of the reaction: GTP + (5')pp-Pur-mRNA = diphosphate + G(5')ppp-Pur-mRNA; G(5')ppp-Pur-mRNA is mRNA containing a guanosine residue linked 5' through three phosphates to the 5' position of the terminal residue.
Identifier: GO:0004484
Synonyms: GTP:mRNA guanylyltransferase activity
Parent terms: is a RNA guanylyltransferase activity
